Organism: Homo sapiens
Source: Harmonizome dataset GWASdb SNP-Disease Associations
Set type: disease
Association: gene-disease associations by manual GWAS curation
Measurement: genetic association by data aggregation from genome-wide association and other genetic association studies

Genes (44):
- ANO2 (anoctamin 2)
- SGCZ (sarcoglycan zeta)
- TMEM132D (transmembrane protein 132D)
- PKP1 (plakophilin 1)
- PEPD (peptidase D)
- SDK2 (sidekick cell adhesion molecule 2)
- CALCOCO1 (calcium binding and coiled-coil domain 1)
- PRDM11 (PR/SET domain 11)
- GRM7 (glutamate metabotropic receptor 7)
- TNFRSF21 (TNF receptor superfamily member 21)
- CTNNA2 (catenin alpha 2)
- TLR1 (toll like receptor 1)
- SMARCA2 (SWI/SNF related BAF chromatin remodeling complex subunit ATPase 2)
- TARS2 (threonyl-tRNA synthetase 2, mitochondrial)
- PRDM16 (PR/SET domain 16)
- FHIT (fragile histidine triad diadenosine triphosphatase)
- KPNA4 (karyopherin subunit alpha 4)
- STON2 (stonin 2)
- TMEM132B (transmembrane protein 132B)
- LRP1B (LDL receptor related protein 1B)
- CYP39A1 (cytochrome P450 family 39 subfamily A member 1)
- RBM23 (RNA binding motif protein 23)
- PPP3CA (protein phosphatase 3 catalytic subunit alpha)
- ANOS1 (anosmin 1)
- FCRL1 (Fc receptor like 1)
- ARHGEF26-AS1 (ARHGEF26 antisense RNA 1)
- ACVR2A (activin A receptor type 2A)
- WWTR1 (WW domain containing transcription regulator 1)
- LOC339298 (uncharacterized LOC339298)
- SUPT16H (SPT16 homolog, facilitates chromatin remodeling subunit)
- DTNA (dystrobrevin alpha)
- MAN2A1 (mannosidase alpha class 2A member 1)
- SERPINB6 (serpin family B member 6)
- PRKD3 (protein kinase D3)
- ZFYVE26 (zinc finger FYVE-type containing 26)
- PDZRN4 (PDZ domain containing ring finger 4)
- ARHGAP21 (Rho GTPase activating protein 21)
- PREP (prolyl endopeptidase)
- IMMP2L (inner mitochondrial membrane peptidase subunit 2)
- JAG1 (jagged canonical Notch ligand 1)
- PTRH2 (peptidyl-tRNA hydrolase 2)
- CNTN4 (contactin 4)
- CRIM1 (cysteine rich transmembrane BMP regulator 1)
- PPARGC1A (PPARG coactivator 1 alpha)

Gene list: panic disorder
An anxiety disorder that is characterized by unexpected and repeated episodes of intense fear accompanied by physical symptoms that may include chest pain, heart palpitations, shortness of breath, dizziness, or abdominal distress. (Human Disease Ontology, DOID_594)
Link: http://jjwanglab.org/gwasdb/gwasdb2/gwasdb2/go_trait/DOID:594
